Zellweger Syndrome
Rattus norvegicus, PathWhiz, Enrichment Map gene sets

Identifier: PW000195
Note: members projected from human orthologs

Genes (17):
- Cyp7b1 (cytochrome P450 family 7 subfamily B member 1)
- Hsd17b4 (hydroxysteroid (17-beta) dehydrogenase 4)
- Cyp7a1 (cytochrome P450 family 7 subfamily A member 1)
- Baat (bile acid CoA:amino acid N-acyltransferase)
- Slc27a5 (solute carrier family 27 member 5)
- Akr1d1 (aldo-keto reductase family 1, member D1)
- Akr1c1 (aldo-keto reductase family 1, member C1)
- Cyp27a1 (cytochrome P450, family 27, subfamily a, polypeptide 1)
- Ch25h (cholesterol 25-hydroxylase)
- Amacr (alpha-methylacyl-CoA racemase)
- Hsd3b7 (hydroxy-delta-5-steroid dehydrogenase, 3 beta- and steroid delta-isomerase 7)
- Cyp46a1 (cytochrome P450, family 46, subfamily a, polypeptide 1)
- Scp2 (sterol carrier protein 2)
- Acox2 (acyl-CoA oxidase 2)
- Cyp8b1 (cytochrome P450 family 8 subfamily B member 1)
- Cyp39a1 (cytochrome P450, family 39, subfamily a, polypeptide 1)
- Lipa (lipase A, lysosomal acid type)
